GO term: metanephric glomerulus development
Species: Gallus gallus
Database: Gene Ontology annotations
Description: The progression of the metanephric glomerulus over time from its initial formation until its mature state. The metanephric glomerulus is a capillary tuft which forms a close network with the visceral epithelium (podocytes) and the mesangium to form the filtration barrier and is surrounded by Bowman's capsule in nephrons of the mature vertebrate kidney, or metanephros.
Identifier: GO:0072224
Synonyms: metanephric glomerular development
Parent terms: is a glomerulus development; part of metanephric nephron development
Child terms with annotated genes: metanephric glomerulus vasculature development (5); metanephric glomerular epithelium development (2); metanephric glomerulus morphogenesis (2)
Aspect: biological process
Evidence codes: IEA electronic annotation

Genes annotated directly (1):
- LGR4 (leucine rich repeat containing G protein-coupled receptor 4): involved in, IEA

Further genes annotated to more specific terms (7):
FGF2, AQP1, NPHS2, OSR1, PDGFRB, TCF21, CD34
